coenzyme A transmembrane transporter activity
Candida albicans SC5314, Gene Ontology annotations

Enables the transfer of coenzyme A from one side of a membrane to the other. Coenzyme A, 3'-phosphoadenosine-(5')diphospho(4')pantatheine, is an acyl carrier in many acylation and acyl-transfer reactions in which the intermediate is a thiol ester.

Identifier: GO:0015228
Parent terms: is a organophosphate ester transmembrane transporter activity; is a nucleobase-containing compound transmembrane transporter activity; is a sulfur compound transmembrane transporter activity
Aspect: molecular function
Evidence codes: IBA biological aspect of ancestor

Genes annotated directly (2):
- CAALFM_C304630WA (uncharacterized protein): enables, IBA
- LEU5 (coenzyme A transporter): enables, IBA
